Organism: Homo sapiens
Source: Gene Ontology annotations
Aspect: biological process
Evidence codes: IEA electronic annotation

Genes annotated directly (2):
- TACR1 (tachykinin receptor 1): involved in, IEA
- UCN3 (urocortin 3): involved in, IEA

Further genes annotated to more specific terms (4):
- CRHBP (corticotropin releasing hormone binding protein)
- AVP (arginine vasopressin)
- AVPR1A (arginine vasopressin receptor 1A)
- OXT (oxytocin/neurophysin I prepropeptide)

GO term: aggressive behavior
A behavioral interaction between organisms in which one organism has the intention of inflicting physical damage on another individual.
Identifier: GO:0002118
Synonyms: aggression
Parent terms: is a behavior
Child terms with annotated genes: maternal aggressive behavior (4)
